GO0048747 muscle fiber development
Mus musculus, miEAA, miRWalk GO mature

microRNAs (7):
mmu-miR-136-5p, mmu-miR-7b-5p, mmu-miR-190a-5p, mmu-let-7b-5p, mmu-miR-340-5p, mmu-miR-26b-5p, mmu-miR-17-5p
